GO term: cellular response to purine-containing compound
Species: Macaca mulatta
Database: Gene Ontology annotations
Description: Any process that results in a change in state or activity of a cell (in terms of movement, secretion, enzyme production, gene expression, etc.) as a result of a purine-containing compound stimulus.
Identifier: GO:0071415
Parent terms: is a response to purine-containing compound
Child terms with annotated genes: cellular response to caffeine (4)
Aspect: biological process
Evidence codes: IEA electronic annotation

Genes annotated directly (2):
- P2RY1 (purinergic receptor P2Y1): involved in, IEA
- P2RY6 (pyrimidinergic receptor P2Y6): involved in, IEA

Further genes annotated to more specific terms (4):
RYR1 RYR2 GSTM4 CASQ2
